Organism: Drosophila melanogaster
Source: FlyBase gene groups

Members (3):
- Noc1
- Noc2
- Noc3

Gene group: Nucleolar complex associated family (NOC)
Identifier: FBgg0001819
